GO term: EH domain binding
Species: Rattus norvegicus
Database: Gene Ontology annotations
Description: Binding to an EH domain of a protein. The EH stand for Eps15 homology. This was originally identified as a motif present in three copies at the NH2-termini of Eps15 and of the related molecule Eps15R.
Identifier: GO:1990175
Parent terms: is a protein domain specific binding
Aspect: molecular function
Evidence codes: IDA direct assay; ISO sequence orthology

Genes annotated directly (2):
- Epn3 (epsin 3): enables, ISO
- Synj1 (synaptojanin 1): enables, IDA PMID:9428629
